beta-endorphin receptor activity
Mus musculus, Gene Ontology annotations

Combining with beta-endorphin, and transmitting the signal across the membrane by activating an associated G-protein. Beta-endorphin is a peptide, 31 amino acids long, resulting from processing of the precursor proopiomelanocortin (POMC).

Identifier: GO:0004979
Parent terms: is a melanocortin receptor activity; is a G protein-coupled opioid receptor activity; is a neuropeptide receptor activity
Aspect: molecular function
Evidence codes: IBA biological aspect of ancestor; IEA electronic annotation; ISO sequence orthology

Genes annotated directly (1):
- Oprm1 (opioid receptor, mu 1): enables, IEA; IBA; ISO
